# Pregnancy Complications, Cardiovascular

Organism: Homo sapiens
Source: DisGeNET, curated associations
Class: Disease or Syndrome

Associated genes (4):
- FAS (Fas cell surface death receptor): score 0.30; CTD; 1 papers
- IL6 (interleukin 6): score 0.30; CTD; 1 papers
- PRL (prolactin): score 0.30; CTD; 1 papers
- TNF (tumor necrosis factor): score 0.30; CTD; 1 papers

UMLS: C0032963
